# PD229129

Organism: Homo sapiens
Source: Probes & Drugs

Targets (4):
- CYP2C19 (cytochrome P450 family 2 subfamily C member 19): biochemical pActivity 5.55
- CYP2C9 (cytochrome P450 family 2 subfamily C member 9): biochemical pActivity 5.45
- CYP2D6 (cytochrome P450 family 2 subfamily D member 6 (gene/pseudogene)): biochemical pActivity 4.85
- CYP1A2 (cytochrome P450 family 1 subfamily A member 2): biochemical pActivity 4.9
